Organism: Caenorhabditis elegans
Source: Gene Ontology annotations
Aspect: molecular function
Evidence codes: IBA biological aspect of ancestor; IEA electronic annotation

Genes annotated directly (1):
- nath-10 (RNA cytidine acetyltransferase): enables, IBA; IEA

GO term: tRNA cytidine N4-acetyltransferase activity
Catalysis of the reaction: a cytidine in tRNA + acetyl-CoA + ATP + H2O = ADP + an N4-acetylcytidine in tRNA + CoA + H+ + phosphate.
Identifier: GO:0051392
Synonyms: tRNA N4-acetyltransferase activity
Parent terms: is a N-acetyltransferase activity; is a catalytic activity, acting on a tRNA
